# USP31

Organism: Homo sapiens
Source: miEAA, miRTarBase mature

microRNAs (10):
- hsa-miR-23b-3p
- hsa-miR-375-3p
- hsa-miR-92a-3p
- hsa-miR-195-5p
- hsa-miR-574-3p
- hsa-miR-15b-5p
- hsa-miR-374a-5p
- hsa-miR-15a-5p
- hsa-miR-7-5p
- hsa-miR-16-5p
